PCNA complex
Caenorhabditis elegans, Gene Ontology annotations

A protein complex composed of three identical PCNA monomers, each comprising two similar domains, which are joined in a head-to-tail arrangement to form a homotrimer. Forms a ring-like structure in solution, with a central hole sufficiently large to accommodate the double helix of DNA. Originally characterized as a DNA sliding clamp for replicative DNA polymerases and as an essential component of the replisome, and has also been shown to be involved in other processes including Okazaki fragment processing, DNA repair, translesion DNA synthesis, DNA methylation, chromatin remodeling and cell cycle regulation.

Identifier: GO:0043626
Synonyms: PCNA homotrimer; proliferating cell nuclear antigen complex
Parent terms: is a DNA polymerase processivity factor complex; is a nuclear protein-containing complex
Aspect: cellular component
Evidence codes: IBA biological aspect of ancestor; NAS non-traceable author statement

Genes annotated directly (1):
- pcn-1 (Proliferating cell nuclear antigen): part of, NAS PMID:11778048; IBA
